# Large hands

Organism: Homo sapiens
Source: Human Phenotype Ontology gene annotations

Genes with this phenotype in their diseases (33):
- FIBP (FGF1 intracellular binding protein): Tall stature-intellectual disability-renal anomalies syndrome (ORPHA:500095, occasional); tall stature-intellectual disability-renal anomalies syndrome (OMIM:617107)
- ARCN1 (archain 1 coat protein complex I subunit delta): short stature, rhizomelic, with microcephaly, micrognathia, and developmental delay (OMIM:617164, 1/4)
- PHF8 (PHD finger protein 8): X-linked intellectual disability, Siderius type (ORPHA:85287, very frequent); intellectual developmental disorder, X-linked, syndromic, Siderius type (OMIM:300263, 2/7)
- POLR3A (RNA polymerase III subunit A): Wiedemann-Rautenstrauch syndrome (OMIM:264090)
- PEX6 (peroxisomal biogenesis factor 6): Deafness-enamel hypoplasia-nail defects syndrome (ORPHA:3220, frequent)
- EZH2 (enhancer of zeste 2 polycomb repressive complex 2 subunit): Weaver syndrome (OMIM:277590); Weaver syndrome (ORPHA:3447, frequent)
- SDHC (succinate dehydrogenase complex subunit C): gastrointestinal stromal tumor (OMIM:606764)
- AIP (AHR interacting HSP90 co-chaperone): Pituitary gigantism (ORPHA:99725, very frequent); Acromegaly (ORPHA:963, very frequent)
- AGPAT2 (1-acylglycerol-3-phosphate O-acyltransferase 2): congenital generalized lipodystrophy type 1 (OMIM:608594)
- BSCL2 (BSCL2 lipid droplet biogenesis associated, seipin): congenital generalized lipodystrophy type 2 (OMIM:269700)
- ZFX (zinc finger protein X-linked): intellectual developmental disorder, X-linked, syndromic 37 (OMIM:301118, 1/18)
- ASNS (asparagine synthetase (glutamine-hydrolyzing)): congenital microcephaly - severe encephalopathy - progressive cerebral atrophy syndrome (OMIM:615574)
- PACS1 (phosphofurin acidic cluster sorting protein 1): Schuurs-Hoeijmakers syndrome (OMIM:615009)
- INSR (insulin receptor): Donohue syndrome (ORPHA:508, occasional); Donohue syndrome (OMIM:246200)
- RPS6KA3 (ribosomal protein S6 kinase A3): Coffin-Lowry syndrome (ORPHA:192, very frequent); Symptomatic form of Coffin-Lowry syndrome in female carriers (ORPHA:276630, very frequent)
- NF1 (neurofibromin 1): Neurofibromatosis type 1 due to NF1 mutation or intragenic deletion (ORPHA:363700, frequent); 17q11 microdeletion syndrome (ORPHA:97685, occasional)
- SUZ12 (SUZ12 polycomb repressive complex 2 subunit): Imagawa-Matsumoto syndrome (OMIM:618786); Weaver syndrome (ORPHA:3447, frequent)
- NSD1 (nuclear receptor binding SET domain protein 1): Sotos syndrome (ORPHA:821, occasional); Sotos syndrome (OMIM:117550, 2/2); Weaver syndrome (ORPHA:3447, frequent)
- PIGL (phosphatidylinositol glycan anchor biosynthesis class L): CHIME syndrome (OMIM:280000, 1/1)
- KDM5C (lysine demethylase 5C): intellectual developmental disorder, X-linked, syndromic, Claes-Jensen type (OMIM:300534, 2/2)
- RNU4ATAC (RNA, U4atac small nuclear): microcephalic osteodysplastic primordial dwarfism type I (OMIM:210710); Microcephalic osteodysplastic primordial dwarfism types I and III (ORPHA:2636, very frequent)
- HERC1 (HECT and RLD domain containing E3 ubiquitin protein ligase family member 1): macrocephaly, dysmorphic facies, and psychomotor retardation (OMIM:617011, 2/2)
- PPP2R3C (protein phosphatase 2 regulatory subunit B''gamma): XY type gonadal dysgenesis-associated anomalies syndrome (ORPHA:1770, very frequent)
- GNPNAT1 (glucosamine-phosphate N-acetyltransferase 1): rhizomelic dysplasia, Ain-Naz type (OMIM:619598, 5/5)
- SDHB (succinate dehydrogenase complex iron sulfur subunit B): gastrointestinal stromal tumor (OMIM:606764)
- MEN1 (menin 1): Pituitary gigantism (ORPHA:99725, very frequent)
- PEX1 (peroxisomal biogenesis factor 1): Deafness-enamel hypoplasia-nail defects syndrome (ORPHA:3220, frequent)
- KIT (KIT proto-oncogene, receptor tyrosine kinase): gastrointestinal stromal tumor (OMIM:606764)
- GPR101 (G protein-coupled receptor 101): Acromegaly (ORPHA:963, very frequent)
- EED (embryonic ectoderm development): Cohen-Gibson syndrome (OMIM:617561, 1/1)
- APC2 (APC regulator of Wnt signaling pathway 2): Sotos syndrome (ORPHA:821, occasional)
- POR (cytochrome p450 oxidoreductase): Antley-Bixler syndrome with genital anomalies and disordered steroidogenesis (OMIM:201750, 1/3)
- SHANK3 (SH3 and multiple ankyrin repeat domains 3): Phelan-McDermid syndrome (OMIM:606232, 6/13)

Identifier: HP:0001176
Synonyms: Disproportionately large hands; large hand
Parent terms: is a Abnormal hand morphology
